ZSCAN22 (zinc finger and SCAN domain containing 22)
Homo sapiens, ChEA3 tissue library, liver

Content: genes co-expressed with the factor in samples of this tissue

Co-expressed genes (300):
RP11-603J24.7, AC012306.2, AE000661.36, FAM166AP2, UBTFL3, KLF3P2, B3GNTL1P1, PDCL3P3, UBTFL6, OR10AH1P, RP11-108B14.1, RP11-586E1.1, AC117490.2, RP4-630J13.1, DEFT1P2, MB, MARK2P10, AC083855.5, IL22, CAMKMT, PDSS1P2, FAM90A12, KCNJ1, MYOZ2, RP11-1109M24.7,
UQCRBP2, VDAC3P1, RP11-29O13.1, BMS1P13, LAMTOR3P2, EEF1A1P1, CDKL3, BMS1P9, EFCAB9, RP11-667M19.1, RPL21P119, MYL2, RP11-452D2.1, RP5-827A12.2, RPL36AP29, NDUFA3P3, RPL3P11, RP13-685P2.8, AC092580.1, SNRPEP5, RP11-544M22.3, CTC-412M14.6, CSRP3, VENTXP2, CACNA1G,
RP11-156G14.6, RP3-343K2.4, RPS7P1, CA6, AC000111.4, RP11-567O18.1, RP1-62D2.4, RP4-631H13.4, TMEM174, RP4-796I17.5, NDUFB4P6, RP11-187C18.4, RP11-15E18.5, PIGCP2, CENPUP2, AC255093.2, HNRNPA1P22, MTND3P25, AL355480.3, AC008264.4, CLDN8, CTC-344H19.6, SSX13P, RP5-1073F15.1, RP11-58A11.2,
RP4-633I8.3, MYH7, STYXL2, RP11-161N3.3, RP11-10I6.2, TRAV35, OR7E94P, RP11-532L16.1, NPM1P30, LSM3P5, SYNPO2L, XIRP1, RP4-635A23.4, SMYD1, RP11-814E24.1, NPHS2, RP11-231P20.5, H2AZP6, MYBPC3, PRM3, RP11-123J14.4, IGKV1D-12, RPSAP37, CTC-412M14.5, RP1-241P17.7,
FAM86FP, RBMX2, RPL15P18, RP3-393P12.1, RP11-629O1.3, IL20, IGIP, RP11-357G3.2, IFT22, RP11-1060J15.5, MTRF1LP1, ABCC6P2, CKM, STON1-GTF2A1L, AC005776.1, RPS7P7, YBX1P9, SDCBPP1, RP11-142L1.3, AC007347.1, AC094019.4, RP11-1G11.2, HPF1, MTATP6P25, AARD,
CDC42P1, RP11-252I14.1, RP1-308E4.1, RPL4P1, SCAI, RPL12P29, RPL6P8, RP11-482L11.1, PPP1R3A, AC009961.5, NHP2P1, RP11-80N2.2, RPL9P30, CYP4F30P, RP11-149F8.3, NANOGNB, FOXD4L5, CLCN3P1, HNRNPKP2, BMS1P11, H2BC19P, CCT6B, AC138744.2, YBX1P6, C5orf47,
PAPOLG, TOX4P1, MAPK7, UNGP1, ATP6V0E1P1, RP11-2H8.4, PABPC1P1, EEF1A1P9, TRAV8-6, SYCP3, RPL7P24, PTCD1, VDAC1P4, ASB7, RP4-593M8.1, CTA-276O3.4, TRIP4, RP11-178C3.6, HMGB3P22, RP4-728D4.3, AC064836.3, PPIAP30, RP11-15B17.2, CHRNB4, CCT4P2,
SUPV3L1, RPL7L1P1, RP11-14I17.1, ACRV1, NLRP8, DYNLT3P2, PEX10, RPL39P18, UPF3AP3, SLC25A36P1, AC096775.2, ZNF16, CTC-459F4.6, RP11-411B10.4, RPS3AP54, RP11-401N16.2, PARL, AC006335.11, MAGOH3P, ZNF774, CCDC42, SLC35G5, GABRA5, BMS1P17, LRRC37A5P,
RP11-423E7.1, RP11-349G13.1, RPL29P2, NT5C1A, SPDYE17, IL13, RP11-641C17.1, ARL14EP, RP11-46B11.2, MTNR1A, GALR3, RAX2, IGHVII-28-2, FTH1P24, SMCO1, RP11-248J23.5, SRL, RP11-831F12.3, GUSBP6, RPSAP26, HDX, AC092641.2, RP11-693N9.2, LDB3, NR2E1,
RP11-585F1.6, RP11-20L24.1, RP11-451F14.1, CTD-2158P22.1, MCM8, RHBDD3, CFL1P3, RPL31P58, RP1-272E8.1, HSP90AB7P, PRR23C, GEMIN6, DAOA, RP11-616K6.1, CCHCR1, RP11-420L9.2, GJD4, RP11-290L1.4, TRBV24-1, RP11-361M10.3, ASB11, RPS6P16, CUBNP3, KRI1, RP11-575G13.3,
RP1-39G22.4, TMEM38B, TCHP, AC019206.1, PSMC1P1, EZH1, RPL7P19, HNRNPA1P5, ASIC5, RP11-792A8.3, ARHGAP42P5, RPL12P21, HSFY1, MTRES1, HMGB1P17, VIPAS39, PPP3R2, CTBP2P6, RP11-347C18.4, ARMC7, ARPC3P1, OR7A19P, EPO, SYS1, DNAI2,
ZNF134, RP11-57C19.6, LDHAL6A, GOLGA2P9, GRIK3, RP11-974F13.5, RP11-401L13.4, RP11-296E7.1, RP11-1264N5.1, TTC8, GPATCH1, HMGB1P24, CABLES1, MYL3, BLZF2P, ELP3, RP11-255M6.1, TRAV13-1, VPS26BP1, RP11-2C24.9, RP11-98J23.1, RP11-15J10.1, NUCLEOLINP1, DNM1P34, AC007040.11
